Organism: Homo sapiens
Source: Harmonizome
Statements describing functions of genes distilled from biomedical publications

## p033
Genes: CLEC2D, TP53

## pp2ab56g
Genes: AURKB, KIF4A, PPP2R5C, PPP2R5E

## mec1
Genes: FHIT, TP53

## dct
dopachrome tautomerase.  (NCBI Entrez Gene Database, 1638)
Genes: AP3D1, APOH, DCT, OTX2, SLC12A3

## soss
Genes: INIP, INTS3, NABP2, SPSB1

## sstate
Genes: HSCB, HSPA4, ISCU, NFS1

## isocyanate
Genes: RAD50, TP53

## glutaric
Genes: ETFDH, GCDH

## tripeptidyl
Genes: FBXO32, NMB, TPP1, TPP2, TRIM63

## presbycusis
Genes: CDH23, GJB2, GSTM1, GSTT1, NAT2

## pkca
Genes: ALCAM, CSPG4, PRKCA, THBS2

## unicystic
Genes: CDH1, CTNNBIP1, MDM2

## mir130301
Genes: MIR130A, MIR301A

## lymphocytosis
Increase in the number or proportion of lymphocytes in the blood. (Human Phenotype Ontology, HP_0100827)
Genes: CCND1, FAS, MIR155, NOTCH1, SF3B1

## ttau
Genes: APOE, MAPT

## ileitis
An inflammatory bowel disease characterized by inflammation located_in ileum, has_symptom diarrhea, has_symptom abdominal pain, often in the right lower quadrant, has_symptom weight loss. (Human Disease Ontology, DOID_0060189)
Genes: DEFB103A, FABP2, ITGB7

## mirna675
Genes: H19, MIR675

## m7g
Genes: AGO2, EIF4E, GEMIN5, PARN, TGS1

## nonsynostotic
Genes: FGFR1, FGFR2, FGFR3

## mrp814
Genes: ABCC11, S100A8, S100A9, TLR4, TNF

## hypercalciuric
Genes: CASR, FGF23, SLC34A1, VDR

## extrachromosomal
Genes: H2BC26, HRAS, PIP, POLI, RAD51, RAD52

## adf
Genes: CFL1, DSTN, ESR1, SLC25A4

## chlorpyrifos
An organic thiophosphate that is O,O-diethyl hydrogen phosphorothioate in which the hydrogen of the hydroxy group has been replaced by a 3,5,6-trichloropyridin-2-yl group. (Chemical Entities of Biological Interest Ontology, CHEBI_34631)
Genes: ACHE, CYP2B6, CYP2C19, NGF, PON1

## pou2f
Genes: FZD5, POU2F1, POU5F1

## erythroderma
An inflammatory exfoliative dermatosis involving nearly all of the surface of the skin. Erythroderma develops suddenly. A patchy erythema may generalize and spread to affect most of the skin. Scaling may appear in 2-6 days and be accompanied by hot, red, dry skin, malaise, and fever. (Human Phenotype Ontology, HP_0001019)
Genes: ABCA12, ALOX12B, ALOXE3, KRT1, KRT10

## paii
Genes: PLAU, SERPINE1

## stavudine
A nucleoside analogue obtained by formal dehydration across positions 2 and 3 of thymidine. An inhibitor of HIV-1 reverse transcriptase (Chemical Entities of Biological Interest Ontology, CHEBI_63581)
Genes: ABCB1, HLA-B, IL1B

## dacarbazine
A monocarboxylic acid amide that is 1H-imidazole-4-carboxamide which is substituted at position 5 by a 3,3-dimethyltriaz-1-en-1-yl group. It is used for the treatment of metastatic malignant melanoma, and in combination with other drugs for the treatment of Hodgkin's disease and soft-tissue sarcoma. (Chemical Entities of Biological Interest Ontology, CHEBI_4305)
Genes: BRAF, IGF2BP1, MGMT, TYR

## laryngopharyngeal
Genes: CTNNBIP1, PTGS2


Collection: GeneRIF Biological Term Annotations
